Phenotype: normal mitotic cell cycle regulation during cellular response to UV
Species: Schizosaccharomyces pombe
Database: PomBase single-locus phenotype annotations
Description: A cellular response phenotype observed in the vegetative growth phase of the life cycle in which the regulation of the mitotic cell cycle in response to ultraviolet light (UV) is normal (i.e. indistinguishable from wild type). Normally, cell cycle progression is slowed or arrested transiently following exposure to UV.
Identifier: FYPO:0004014
Synonyms: normal cell cycle regulation during cellular response to UV; normal cell cycle regulation during cellular response to UV during mitotic cell cycle; normal mitotic cell cycle delay following UV exposure; normal mitotic cell cycle regulation during cellular response to ultraviolet light; normal mitotic cell cycle regulation during cellular response to UV during vegetative growth; normal mitotic cell cycle regulation in response to UV
Parent terms: is a normal regulation of mitotic cell cycle
Child terms with annotated genes: normal mitotic DNA damage checkpoint during cellular response to UV (10); normal mitotic cell cycle regulation during cellular response to UV during mitotic G1 phase (3)

Genes whose perturbation gives this phenotype (4):
- chk1 (protein kinase Chk1): chk1+ (wild_type, Overexpression, microscopy) PMID:14739927; chk1delta (deletion, cell growth assay) PMID:12960401
- crb2 (DNA repair protein): crb2-1 (nucleotide_mutation, Not assayed or wild type, microscopy) PMID:9928931
- rad4 (BRCT domain protein Rad4): cut5-T401 (amino_acid_mutation, Not assayed or wild type, cell growth assay) PMID:7957098
- rqh1 (RecQ type DNA helicase Rqh1): rqh1delta (deletion, cell growth assay) PMID:9184215

Further genes annotated to more specific terms (10):
ssb1 cut2 cdc2 mis4 rev1 res2 rev3 mre11 pdp1 cds1
